# cellular response to interferon-beta

Organism: Homo sapiens
Source: Gene Ontology annotations
Aspect: biological process
Evidence codes: IBA biological aspect of ancestor; IDA direct assay; IEA electronic annotation; IMP mutant phenotype; ISS sequence or structural similarity

Any process that results in a change in state or activity of a cell (in terms of movement, secretion, enzyme production, gene expression, etc.) as a result of an interferon-beta stimulus. Interferon-beta is a type I interferon.

Genes annotated directly (23):
- PYDC5 (pyrin domain containing 5): involved in, IDA PMID:24531343
- CAMK2A (calcium/calmodulin dependent protein kinase II alpha): involved in, IDA PMID:35568036
- OAS1 (2'-5'-oligoadenylate synthetase 1): involved in, IDA PMID:2434505; IDA PMID:25205466
- IRF1 (interferon regulatory factor 1): involved in, IDA PMID:18035482
- ACOD1 (aconitate decarboxylase 1): involved in, ISS
- UBE2K (ubiquitin conjugating enzyme E2 K): involved in, IMP (occurs in epithelial cell of lung) PMID:24882218
- CALM1 (calmodulin 1): involved in, IDA (part of positive regulation of receptor signaling pathway via JAK-STAT) PMID:35568036
- TRIM6 (tripartite motif containing 6): involved in, IMP (happens during response to lipopolysaccharide; occurs in dendritic cell, human; happens during positive regulation of defense response to virus by host) PMID:24882218
- NDUFA13 (NADH:ubiquinone oxidoreductase subunit A13): involved in, IDA PMID:17297443
- PNPT1 (polyribonucleotide nucleotidyltransferase 1): involved in, IDA PMID:16410805
- UBE2G2 (ubiquitin conjugating enzyme E2 G2): involved in, IMP (occurs in epithelial cell of lung) PMID:24882218
- MAVS (mitochondrial antiviral signaling protein): acts upstream of or within, IMP PMID:31390091
- IFNB1 (interferon beta 1): involved in, IDA PMID:18035482; IDA PMID:7813427; IDA PMID:8027027; IDA PMID:8969169
- IFITM2 (interferon induced transmembrane protein 2): involved in, IDA PMID:33563656
- TRAF3IP3 (TRAF3 interacting protein 3): acts upstream of or within, IMP PMID:31390091
- HCN1 (hyperpolarization activated cyclic nucleotide gated potassium channel 1): involved in, IEA
- HTRA2 (HtrA serine peptidase 2): involved in, IDA PMID:17297443
- IFNAR1 (interferon alpha and beta receptor subunit 1): involved in, IDA (part of cell surface receptor signaling pathway via JAK-STAT) PMID:7813427
- CAPN2 (calpain 2): involved in, IEA
- IRGM (immunity related GTPase M): involved in, IBA
- CDC34 (cell division cycle 34, ubiquitin conjugating enzyme): involved in, IMP (occurs in epithelial cell of lung) PMID:24882218
- IFNAR2 (interferon alpha and beta receptor subunit 2): involved in, IDA (part of cell surface receptor signaling pathway via JAK-STAT) PMID:7759950
- STAT1 (signal transducer and activator of transcription 1): involved in, IMP PMID:18035482; IDA (part of cell surface receptor signaling pathway via JAK-STAT) PMID:28753426

Genes annotated directly: involved in, IEA; IBA (4):
- AIM2 (absent in melanoma 2)
- IFI16 (interferon gamma inducible protein 16)
- MNDA (myeloid cell nuclear differentiation antigen)
- PYHIN1 (pyrin and HIN domain family member 1)

Identifier: GO:0035458
Synonyms: cellular response to fiblaferon; cellular response to fibroblast interferon
Parent terms: is a response to interferon-beta; is a cellular response to cytokine stimulus
